# PMC7553275-ppat.1008851.s008.xlsx-UP Ehec Genes overlap-Unique To Colon

Organism: Homo sapiens
Source: Enrichr library Rummagene signatures
Set type: gene sets mined from supplementary tables of open-access papers
Resource: https://rummagene.com/

Labelled up (92):
- AP2S1 (adaptor related protein complex 2 subunit sigma 1)
- ARRDC3 (arrestin domain containing 3)
- ATP6V0B (ATPase H+ transporting V0 subunit b)
- CD99 (CD99 molecule (Xg blood group))
- CEACAM1 (CEA cell adhesion molecule 1)
- CEACAM5 (CEA cell adhesion molecule 5)
- CEACAM6 (CEA cell adhesion molecule 6)
- CEACAM7 (CEA cell adhesion molecule 7)
- CEBPD (CCAAT enhancer binding protein delta)
- CFL1 (cofilin 1)
- COTL1 (coactosin like F-actin binding protein 1)
- CSF1 (colony stimulating factor 1)
- CSF2 (colony stimulating factor 2)
- CSNK2B (casein kinase 2 beta)
- CYSTM1 (cysteine rich transmembrane module containing 1)
- DPM2 (dolichyl-phosphate mannosyltransferase subunit 2, regulatory)
- EIF5A (eukaryotic translation initiation factor 5A)
- EIF5AL1 (eukaryotic translation initiation factor 5A like 1)
- ERH (ERH mRNA splicing and mitosis factor)
- FAU (FAU ubiquitin like and ribosomal protein S30 fusion)
- FTL (ferritin light chain)
- FXYD5 (FXYD domain containing ion transport regulator 5)
- G0S2 (G0/G1 switch 2)
- GNAS (GNAS complex locus)
- GPS1 (G protein pathway suppressor 1)
- HIGD2A (HIG1 hypoxia inducible domain family member 2A)
- HIGD2B (HIG1 hypoxia inducible domain family member 2B)
- HNRNPC (heterogeneous nuclear ribonucleoprotein C)
- HNRNPCL1 (heterogeneous nuclear ribonucleoprotein C like 1)
- HNRNPCL2 (heterogeneous nuclear ribonucleoprotein C like 2)
- HNRNPCL4 (heterogeneous nuclear ribonucleoprotein C like 4)
- HNRNPK (heterogeneous nuclear ribonucleoprotein K)
- HNRNPR (heterogeneous nuclear ribonucleoprotein R)
- HSBP1L1 (heat shock factor binding protein 1 like 1)
- ID2 (inhibitor of DNA binding 2)
- IL1B (interleukin 1 beta)
- IRF1 (interferon regulatory factor 1)
- JAG1 (jagged canonical Notch ligand 1)
- JPT1 (Jupiter microtubule associated homolog 1)
- KHDC4 (KH domain containing 4, pre-mRNA splicing factor)
- LGMN (legumain)
- LIF (LIF interleukin 6 family cytokine)
- MAP3K8 (mitogen-activated protein kinase kinase kinase 8)
- METTL26 (methyltransferase like 26)
- MUC13 (mucin 13, cell surface associated)
- MZT2A (mitotic spindle organizing protein 2A)
- MZT2B (mitotic spindle organizing protein 2B)
- NDUFB10 (NADH:ubiquinone oxidoreductase subunit B10)
- NDUFS6 (NADH:ubiquinone oxidoreductase subunit S6)
- NHERF2 (NHERF family PDZ scaffold protein 2)
- NOS2 (nitric oxide synthase 2)
- NPC2 (NPC intracellular cholesterol transporter 2)
- NTHL1 (nth like DNA glycosylase 1)
- NUTF2 (nuclear transport factor 2)
- OTUB1 (OTU deubiquitinase, ubiquitin aldehyde binding 1)
- PDLIM1 (PDZ and LIM domain 1)
- PFN1 (profilin 1)
- POLR2J (RNA polymerase II subunit J)
- POLR2J2 (RNA polymerase II subunit J2)
- POLR2J3 (RNA polymerase II subunit J3)
- PRR13 (proline rich 13)
- PRSS1 (serine protease 1)
- PRSS2 (serine protease 2)
- PRSS3 (serine protease 3)
- PRSS3P2 (PRSS3 pseudogene 2)
- PSG1 (pregnancy specific beta-1-glycoprotein 1)
- PSG3 (pregnancy specific beta-1-glycoprotein 3)
- PSG4 (pregnancy specific beta-1-glycoprotein 4)
- PSG6 (pregnancy specific beta-1-glycoprotein 6)
- PSG7 (pregnancy specific beta-1-glycoprotein 7)
- PSG8 (pregnancy specific beta-1-glycoprotein 8)
- PSG9 (pregnancy specific beta-1-glycoprotein 9)
- RNASE1 (ribonuclease A family member 1, pancreatic)
- RPL13 (ribosomal protein L13)
- RPL19 (ribosomal protein L19)
- RPL28 (ribosomal protein L28)
- RPL36 (ribosomal protein L36)
- RPS15 (ribosomal protein S15)
- SNF8 (SNF8 subunit of ESCRT-II)
- SOD2 (superoxide dismutase 2)
- SPIN4 (spindlin family member 4)
- SRSF2 (serine and arginine rich splicing factor 2)
- SRSF5 (serine and arginine rich splicing factor 5)
- ST3GAL4 (ST3 beta-galactoside alpha-2,3-sialyltransferase 4)
- TGFBI (transforming growth factor beta induced)
- TIMP1 (TIMP metallopeptidase inhibitor 1)
- TMEM238 (transmembrane protein 238)
- TSC22D1 (TSC22 domain family member 1)
- UBXN1 (UBX domain protein 1)
- UNC119 (unc-119 lipid binding chaperone)
- WDR83OS (WD repeat domain 83 opposite strand)
- ZC3H12A (zinc finger CCCH-type containing 12A)

Study: PMC7553275
